KDM2B
Homo sapiens, miEAA, TransmiR Transcription factors precursor

microRNAs (929):
hsa-let-7b, hsa-let-7f-2, hsa-let-7g, hsa-let-7i, hsa-mir-101-2, hsa-mir-10392, hsa-mir-10393, hsa-mir-10394, hsa-mir-10396a, hsa-mir-10397, hsa-mir-10398, hsa-mir-10399, hsa-mir-103a-1, hsa-mir-103a-2, hsa-mir-10400, hsa-mir-10522, hsa-mir-10523, hsa-mir-10525, hsa-mir-106a, hsa-mir-106b, hsa-mir-107, hsa-mir-10a, hsa-mir-11401, hsa-mir-1178, hsa-mir-1180,
hsa-mir-1181, hsa-mir-1182, hsa-mir-1183, hsa-mir-1184-1, hsa-mir-1184-3, hsa-mir-1199, hsa-mir-1200, hsa-mir-1204, hsa-mir-1205, hsa-mir-1206, hsa-mir-1207, hsa-mir-12114, hsa-mir-12119, hsa-mir-12121, hsa-mir-12122, hsa-mir-12124, hsa-mir-12127, hsa-mir-12129, hsa-mir-12130, hsa-mir-12132, hsa-mir-12133, hsa-mir-12135, hsa-mir-12136, hsa-mir-1224, hsa-mir-1225,
hsa-mir-1226, hsa-mir-1227, hsa-mir-1228, hsa-mir-1229, hsa-mir-1231, hsa-mir-1233-1, hsa-mir-1233-2, hsa-mir-1234, hsa-mir-1236, hsa-mir-1237, hsa-mir-1238, hsa-mir-124-1, hsa-mir-124-3, hsa-mir-1243, hsa-mir-1244-1, hsa-mir-1248, hsa-mir-1249, hsa-mir-1252, hsa-mir-1253, hsa-mir-1255a, hsa-mir-1255b-2, hsa-mir-1256, hsa-mir-1258, hsa-mir-126, hsa-mir-1262,
hsa-mir-1268b, hsa-mir-1271, hsa-mir-1272, hsa-mir-1273h, hsa-mir-1276, hsa-mir-1277, hsa-mir-1278, hsa-mir-128-1, hsa-mir-128-2, hsa-mir-1281, hsa-mir-1284, hsa-mir-1285-1, hsa-mir-1286, hsa-mir-1288, hsa-mir-1289-1, hsa-mir-129-2, hsa-mir-1290, hsa-mir-1291, hsa-mir-1292, hsa-mir-1293, hsa-mir-1294, hsa-mir-1296, hsa-mir-1301, hsa-mir-1302-10, hsa-mir-1302-11,
hsa-mir-1302-2, hsa-mir-1302-3, hsa-mir-1302-9, hsa-mir-1303, hsa-mir-1304, hsa-mir-1306, hsa-mir-1307, hsa-mir-130a, hsa-mir-130b, hsa-mir-132, hsa-mir-1322, hsa-mir-1343, hsa-mir-137, hsa-mir-139, hsa-mir-140, hsa-mir-146a, hsa-mir-146b, hsa-mir-1470, hsa-mir-147b, hsa-mir-148a, hsa-mir-149, hsa-mir-150, hsa-mir-151a, hsa-mir-152, hsa-mir-153-1,
hsa-mir-1537, hsa-mir-1538, hsa-mir-1539, hsa-mir-155, hsa-mir-15a, hsa-mir-15b, hsa-mir-16-1, hsa-mir-16-2, hsa-mir-17, hsa-mir-181a-2, hsa-mir-181b-2, hsa-mir-181c, hsa-mir-181d, hsa-mir-1825, hsa-mir-1843, hsa-mir-185, hsa-mir-188, hsa-mir-18a, hsa-mir-18b, hsa-mir-1908, hsa-mir-1909, hsa-mir-191, hsa-mir-1910, hsa-mir-1913, hsa-mir-1914,
hsa-mir-193a, hsa-mir-193b, hsa-mir-195, hsa-mir-196a-1, hsa-mir-196b, hsa-mir-1976, hsa-mir-198, hsa-mir-199b, hsa-mir-19a, hsa-mir-19b-1, hsa-mir-19b-2, hsa-mir-20a, hsa-mir-20b, hsa-mir-21, hsa-mir-210, hsa-mir-2110, hsa-mir-212, hsa-mir-218-1, hsa-mir-219a-1, hsa-mir-22, hsa-mir-2276, hsa-mir-2277, hsa-mir-2278, hsa-mir-2355, hsa-mir-23b,
hsa-mir-24-1, hsa-mir-2467, hsa-mir-25, hsa-mir-2682, hsa-mir-26a-1, hsa-mir-26b, hsa-mir-27b, hsa-mir-28, hsa-mir-2861, hsa-mir-2909, hsa-mir-301a, hsa-mir-301b, hsa-mir-3064, hsa-mir-30c-1, hsa-mir-30e, hsa-mir-31, hsa-mir-3115, hsa-mir-3116-1, hsa-mir-3117, hsa-mir-3120, hsa-mir-3121, hsa-mir-3122, hsa-mir-3124, hsa-mir-3125, hsa-mir-3126,
hsa-mir-3127, hsa-mir-3128, hsa-mir-3133, hsa-mir-3134, hsa-mir-3135a, hsa-mir-3136, hsa-mir-3137, hsa-mir-3138, hsa-mir-3139, hsa-mir-3140, hsa-mir-3142, hsa-mir-3143, hsa-mir-3146, hsa-mir-3150a, hsa-mir-3153, hsa-mir-3154, hsa-mir-3155a, hsa-mir-3157, hsa-mir-3158-1, hsa-mir-3160-1, hsa-mir-3161, hsa-mir-3162, hsa-mir-3163, hsa-mir-3164, hsa-mir-3165,
hsa-mir-3166, hsa-mir-3167, hsa-mir-3170, hsa-mir-3173, hsa-mir-3174, hsa-mir-3175, hsa-mir-3176, hsa-mir-3177, hsa-mir-3178, hsa-mir-3180-1, hsa-mir-3180-2, hsa-mir-3180-3, hsa-mir-3180-4, hsa-mir-3180-5, hsa-mir-3181, hsa-mir-3183, hsa-mir-3184, hsa-mir-3185, hsa-mir-3186, hsa-mir-3187, hsa-mir-3188, hsa-mir-3190, hsa-mir-3191, hsa-mir-3192, hsa-mir-3193,
hsa-mir-3194, hsa-mir-3197, hsa-mir-3198-1, hsa-mir-3198-2, hsa-mir-3199-2, hsa-mir-32, hsa-mir-320a, hsa-mir-320b-1, hsa-mir-320b-2, hsa-mir-326, hsa-mir-330, hsa-mir-335, hsa-mir-339, hsa-mir-33a, hsa-mir-33b, hsa-mir-340, hsa-mir-342, hsa-mir-345, hsa-mir-346, hsa-mir-34b, hsa-mir-34c, hsa-mir-3605, hsa-mir-3609, hsa-mir-3610, hsa-mir-3611,
hsa-mir-3613, hsa-mir-3614, hsa-mir-3615, hsa-mir-3618, hsa-mir-362, hsa-mir-3620, hsa-mir-363, hsa-mir-3648-2, hsa-mir-3649, hsa-mir-3650, hsa-mir-3651, hsa-mir-3652, hsa-mir-3654, hsa-mir-3655, hsa-mir-3657, hsa-mir-3658, hsa-mir-365a, hsa-mir-3661, hsa-mir-3662, hsa-mir-3665, hsa-mir-3666, hsa-mir-3675, hsa-mir-3677, hsa-mir-3678, hsa-mir-3680-1,
hsa-mir-3680-2, hsa-mir-3684, hsa-mir-3688-2, hsa-mir-3691, hsa-mir-3692, hsa-mir-3714, hsa-mir-378a, hsa-mir-378d-2, hsa-mir-378e, hsa-mir-378i, hsa-mir-378j, hsa-mir-3908, hsa-mir-3909, hsa-mir-3912, hsa-mir-3913-1, hsa-mir-3917, hsa-mir-3922, hsa-mir-3928, hsa-mir-3936, hsa-mir-3939, hsa-mir-3940, hsa-mir-3941, hsa-mir-3942, hsa-mir-3944, hsa-mir-3960,
hsa-mir-3973, hsa-mir-3978, hsa-mir-423, hsa-mir-424, hsa-mir-425, hsa-mir-4254, hsa-mir-4256, hsa-mir-4257, hsa-mir-4263, hsa-mir-4274, hsa-mir-4281, hsa-mir-4285, hsa-mir-4292, hsa-mir-4295, hsa-mir-4296, hsa-mir-4297, hsa-mir-4306, hsa-mir-4308, hsa-mir-4310, hsa-mir-4312, hsa-mir-4315-1, hsa-mir-4315-2, hsa-mir-4316, hsa-mir-4317, hsa-mir-4320,
hsa-mir-4323, hsa-mir-4326, hsa-mir-4329, hsa-mir-4420, hsa-mir-4422, hsa-mir-4425, hsa-mir-4434, hsa-mir-4438, hsa-mir-4439, hsa-mir-4440, hsa-mir-4441, hsa-mir-4442, hsa-mir-4444-1, hsa-mir-4448, hsa-mir-4449, hsa-mir-4453, hsa-mir-4457, hsa-mir-4458, hsa-mir-4466, hsa-mir-4467, hsa-mir-4469, hsa-mir-4470, hsa-mir-4473, hsa-mir-4474, hsa-mir-4476,
hsa-mir-4477b, hsa-mir-4479, hsa-mir-4482, hsa-mir-4485, hsa-mir-4486, hsa-mir-4487, hsa-mir-4489, hsa-mir-4492, hsa-mir-4496, hsa-mir-4498, hsa-mir-4499, hsa-mir-449a, hsa-mir-449b, hsa-mir-449c, hsa-mir-4500, hsa-mir-4501, hsa-mir-4503, hsa-mir-4504, hsa-mir-4507, hsa-mir-4511, hsa-mir-4512, hsa-mir-4514, hsa-mir-4515, hsa-mir-4517, hsa-mir-4519,
hsa-mir-4521, hsa-mir-4522, hsa-mir-4523, hsa-mir-4525, hsa-mir-4526, hsa-mir-4530, hsa-mir-4534, hsa-mir-4537, hsa-mir-4538, hsa-mir-4539, hsa-mir-454, hsa-mir-4540, hsa-mir-4632, hsa-mir-4633, hsa-mir-4635, hsa-mir-4637, hsa-mir-4638, hsa-mir-4639, hsa-mir-4640, hsa-mir-4641, hsa-mir-4642, hsa-mir-4644, hsa-mir-4646, hsa-mir-4647, hsa-mir-4648,
hsa-mir-4649, hsa-mir-4651, hsa-mir-4653, hsa-mir-4654, hsa-mir-4655, hsa-mir-4657, hsa-mir-4658, hsa-mir-4659a, hsa-mir-4660, hsa-mir-4665, hsa-mir-4667, hsa-mir-4668, hsa-mir-4669, hsa-mir-4671, hsa-mir-4673, hsa-mir-4674, hsa-mir-4676, hsa-mir-4677, hsa-mir-4680, hsa-mir-4681, hsa-mir-4683, hsa-mir-4685, hsa-mir-4687, hsa-mir-4688, hsa-mir-4690,
hsa-mir-4691, hsa-mir-4692, hsa-mir-4695, hsa-mir-4698, hsa-mir-4700, hsa-mir-4701, hsa-mir-4706, hsa-mir-4707, hsa-mir-4708, hsa-mir-4709, hsa-mir-4710, hsa-mir-4714, hsa-mir-4715, hsa-mir-4721, hsa-mir-4722, hsa-mir-4723, hsa-mir-4724, hsa-mir-4726, hsa-mir-4727, hsa-mir-4728, hsa-mir-4729, hsa-mir-4730, hsa-mir-4731, hsa-mir-4733, hsa-mir-4734,
hsa-mir-4738, hsa-mir-4741, hsa-mir-4742, hsa-mir-4743, hsa-mir-4744, hsa-mir-4745, hsa-mir-4747, hsa-mir-4748, hsa-mir-4749, hsa-mir-4750, hsa-mir-4751, hsa-mir-4753, hsa-mir-4754, hsa-mir-4757, hsa-mir-4758, hsa-mir-4761, hsa-mir-4762, hsa-mir-4766, hsa-mir-4767, hsa-mir-4768, hsa-mir-4771-2, hsa-mir-4774, hsa-mir-4775, hsa-mir-4777, hsa-mir-4779,
hsa-mir-4781, hsa-mir-4782, hsa-mir-4784, hsa-mir-4785, hsa-mir-4786, hsa-mir-4787, hsa-mir-4794, hsa-mir-4795, hsa-mir-4796, hsa-mir-4797, hsa-mir-4798, hsa-mir-4799, hsa-mir-4800, hsa-mir-4802, hsa-mir-4804, hsa-mir-484, hsa-mir-486-1, hsa-mir-488, hsa-mir-497, hsa-mir-4999, hsa-mir-499a, hsa-mir-5001, hsa-mir-5003, hsa-mir-5006, hsa-mir-5008,
hsa-mir-5009, hsa-mir-500a, hsa-mir-500b, hsa-mir-501, hsa-mir-5010, hsa-mir-502, hsa-mir-503, hsa-mir-504, hsa-mir-5047, hsa-mir-505, hsa-mir-5087, hsa-mir-5088, hsa-mir-5090, hsa-mir-5091, hsa-mir-5093, hsa-mir-5094, hsa-mir-5188, hsa-mir-5190, hsa-mir-5192, hsa-mir-5194, hsa-mir-532, hsa-mir-544b, hsa-mir-548aa-2, hsa-mir-548ac, hsa-mir-548al,
hsa-mir-548an, hsa-mir-548aq, hsa-mir-548ar, hsa-mir-548as, hsa-mir-548at, hsa-mir-548au, hsa-mir-548aw, hsa-mir-548b, hsa-mir-548c, hsa-mir-548d-1, hsa-mir-548e, hsa-mir-548f-1, hsa-mir-548f-2, hsa-mir-548j, hsa-mir-548k, hsa-mir-548l, hsa-mir-548n, hsa-mir-548o-2, hsa-mir-548s, hsa-mir-548u, hsa-mir-548v, hsa-mir-548w, hsa-mir-550a-1, hsa-mir-550a-2, hsa-mir-550a-3,
hsa-mir-551a, hsa-mir-551b, hsa-mir-553, hsa-mir-555, hsa-mir-556, hsa-mir-5572, hsa-mir-5579, hsa-mir-558, hsa-mir-5581, hsa-mir-5582, hsa-mir-5584, hsa-mir-5585, hsa-mir-5586, hsa-mir-5587, hsa-mir-559, hsa-mir-562, hsa-mir-564, hsa-mir-567, hsa-mir-568, hsa-mir-5680, hsa-mir-5682, hsa-mir-5684, hsa-mir-5687, hsa-mir-5688, hsa-mir-569,
hsa-mir-5690, hsa-mir-5691, hsa-mir-5692c-2, hsa-mir-5695, hsa-mir-5696, hsa-mir-5697, hsa-mir-5703, hsa-mir-5704, hsa-mir-5706, hsa-mir-574, hsa-mir-575, hsa-mir-576, hsa-mir-577, hsa-mir-578, hsa-mir-5787, hsa-mir-579, hsa-mir-580, hsa-mir-581, hsa-mir-583, hsa-mir-586, hsa-mir-589, hsa-mir-590, hsa-mir-591, hsa-mir-592, hsa-mir-593,
hsa-mir-595, hsa-mir-597, hsa-mir-601, hsa-mir-603, hsa-mir-604, hsa-mir-605, hsa-mir-607, hsa-mir-6070, hsa-mir-6075, hsa-mir-6079, hsa-mir-608, hsa-mir-6080, hsa-mir-6081, hsa-mir-6084, hsa-mir-6089-1, hsa-mir-6089-2, hsa-mir-609, hsa-mir-6090, hsa-mir-611, hsa-mir-612, hsa-mir-6124, hsa-mir-6125, hsa-mir-613, hsa-mir-6132, hsa-mir-616,
hsa-mir-6165, hsa-mir-617, hsa-mir-618, hsa-mir-619, hsa-mir-620, hsa-mir-621, hsa-mir-623, hsa-mir-624, hsa-mir-625, hsa-mir-626, hsa-mir-627, hsa-mir-628, hsa-mir-629, hsa-mir-632, hsa-mir-634, hsa-mir-635, hsa-mir-636, hsa-mir-637, hsa-mir-638, hsa-mir-639, hsa-mir-640, hsa-mir-641, hsa-mir-643, hsa-mir-644a, hsa-mir-647,
hsa-mir-648, hsa-mir-6501, hsa-mir-6502, hsa-mir-6504, hsa-mir-6505, hsa-mir-6506, hsa-mir-6508, hsa-mir-6509, hsa-mir-6511a-1, hsa-mir-6511b-1, hsa-mir-6512, hsa-mir-6513, hsa-mir-6514, hsa-mir-6515, hsa-mir-6516, hsa-mir-652, hsa-mir-6529, hsa-mir-658, hsa-mir-659, hsa-mir-660, hsa-mir-661, hsa-mir-663a, hsa-mir-664a, hsa-mir-664b, hsa-mir-671,
hsa-mir-6717, hsa-mir-6719, hsa-mir-6720, hsa-mir-6726, hsa-mir-6727, hsa-mir-6728, hsa-mir-6729, hsa-mir-6730, hsa-mir-6731, hsa-mir-6732, hsa-mir-6733, hsa-mir-6734, hsa-mir-6735, hsa-mir-6736, hsa-mir-6737, hsa-mir-6738, hsa-mir-6739, hsa-mir-6740, hsa-mir-6741, hsa-mir-6742, hsa-mir-6743, hsa-mir-6745, hsa-mir-6746, hsa-mir-6748, hsa-mir-6749,
hsa-mir-6750, hsa-mir-6751, hsa-mir-6753, hsa-mir-6754, hsa-mir-6755, hsa-mir-6756, hsa-mir-6757, hsa-mir-6758, hsa-mir-6759, hsa-mir-676, hsa-mir-6762, hsa-mir-6763, hsa-mir-6764, hsa-mir-6766, hsa-mir-6767, hsa-mir-6768, hsa-mir-6769a, hsa-mir-6770-1, hsa-mir-6770-3, hsa-mir-6771, hsa-mir-6772, hsa-mir-6773, hsa-mir-6774, hsa-mir-6775, hsa-mir-6776,
hsa-mir-6777, hsa-mir-6778, hsa-mir-6779, hsa-mir-6780a, hsa-mir-6780b, hsa-mir-6781, hsa-mir-6782, hsa-mir-6783, hsa-mir-6784, hsa-mir-6785, hsa-mir-6786, hsa-mir-6787, hsa-mir-6789, hsa-mir-6790, hsa-mir-6791, hsa-mir-6793, hsa-mir-6794, hsa-mir-6796, hsa-mir-6797, hsa-mir-6798, hsa-mir-6799, hsa-mir-6800, hsa-mir-6801, hsa-mir-6802, hsa-mir-6803,
hsa-mir-6804, hsa-mir-6805, hsa-mir-6806, hsa-mir-6807, hsa-mir-6808, hsa-mir-6810, hsa-mir-6812, hsa-mir-6813, hsa-mir-6816, hsa-mir-6817, hsa-mir-6818, hsa-mir-6819, hsa-mir-6820, hsa-mir-6821, hsa-mir-6822, hsa-mir-6823, hsa-mir-6824, hsa-mir-6825, hsa-mir-6826, hsa-mir-6827, hsa-mir-6829, hsa-mir-6830, hsa-mir-6831, hsa-mir-6832, hsa-mir-6835,
hsa-mir-6836, hsa-mir-6837, hsa-mir-6838, hsa-mir-6839, hsa-mir-6840, hsa-mir-6842, hsa-mir-6843, hsa-mir-6844, hsa-mir-6847, hsa-mir-6848, hsa-mir-6849, hsa-mir-6850, hsa-mir-6851, hsa-mir-6852, hsa-mir-6853, hsa-mir-6854, hsa-mir-6855, hsa-mir-6856, hsa-mir-6857, hsa-mir-6858, hsa-mir-6859-1, hsa-mir-6859-3, hsa-mir-6861, hsa-mir-6862-1, hsa-mir-6862-2,
hsa-mir-6864, hsa-mir-6865, hsa-mir-6866, hsa-mir-6867, hsa-mir-6868, hsa-mir-6869, hsa-mir-6870, hsa-mir-6871, hsa-mir-6872, hsa-mir-6874, hsa-mir-6875, hsa-mir-6876, hsa-mir-6877, hsa-mir-6879, hsa-mir-6880, hsa-mir-6881, hsa-mir-6882, hsa-mir-6883, hsa-mir-6885, hsa-mir-6888, hsa-mir-6889, hsa-mir-6890, hsa-mir-6891, hsa-mir-6892, hsa-mir-6893,
hsa-mir-6894, hsa-mir-6895, hsa-mir-7-1, hsa-mir-7-3, hsa-mir-708, hsa-mir-7106, hsa-mir-7107, hsa-mir-7108, hsa-mir-7109, hsa-mir-7110, hsa-mir-7111, hsa-mir-7112, hsa-mir-7113, hsa-mir-7114, hsa-mir-7150, hsa-mir-7152, hsa-mir-7156, hsa-mir-7157, hsa-mir-7160, hsa-mir-718, hsa-mir-744, hsa-mir-760, hsa-mir-761, hsa-mir-762, hsa-mir-765,
hsa-mir-766, hsa-mir-7703, hsa-mir-7705, hsa-mir-7706, hsa-mir-7843, hsa-mir-7844, hsa-mir-7845, hsa-mir-7846, hsa-mir-7847, hsa-mir-7848, hsa-mir-7851, hsa-mir-7854, hsa-mir-7855, hsa-mir-7856, hsa-mir-7974, hsa-mir-7976, hsa-mir-8055, hsa-mir-8057, hsa-mir-8063, hsa-mir-8064, hsa-mir-8066, hsa-mir-8072, hsa-mir-8075, hsa-mir-8077, hsa-mir-8082,
hsa-mir-8085, hsa-mir-8086, hsa-mir-873, hsa-mir-876, hsa-mir-877, hsa-mir-887, hsa-mir-9-2, hsa-mir-9-3, hsa-mir-921, hsa-mir-922, hsa-mir-92a-1, hsa-mir-92a-2, hsa-mir-92b, hsa-mir-93, hsa-mir-933, hsa-mir-937, hsa-mir-938, hsa-mir-939, hsa-mir-940, hsa-mir-941-1, hsa-mir-941-2, hsa-mir-941-3, hsa-mir-941-4, hsa-mir-941-5, hsa-mir-942,
hsa-mir-943, hsa-mir-95, hsa-mir-98, hsa-mir-9899
